# positive regulation of cytoplasmic translation

Organism: Bos taurus
Source: Gene Ontology annotations
Aspect: biological process
Evidence codes: IBA biological aspect of ancestor; IEA electronic annotation; IMP mutant phenotype; ISS sequence or structural similarity

Any process that activates or increases the frequency, rate or extent of cytoplasmic translation.

Genes annotated directly (4):
- CNBP (CCHC-type zinc finger nucleic acid binding protein): involved in, IBA
- DHX36 (DEAH-box helicase 36): involved in, ISS; IEA
- GH1 (growth hormone 1): involved in, IMP (happens during lactation) PMID:23462168
- DHX9 (DExH-box helicase 9): involved in, IEA; ISS

Genes annotated directly: involved in, IEA (7):
- CSDE1 (cold shock domain containing E1)
- HNRNPD (heterogeneous nuclear ribonucleoprotein D)
- PABPC1 (poly(A) binding protein cytoplasmic 1)
- PIWIL2 (piwi like RNA-mediated gene silencing 2)
- PKM (pyruvate kinase M1/2)
- PRRC2A (proline rich coiled-coil 2A)
- SYNCRIP (synaptotagmin binding cytoplasmic RNA interacting protein)

Identifier: GO:2000767
Parent terms: is a positive regulation of translation; is a regulation of cytoplasmic translation
Regulates: positively regulates cytoplasmic translation
